chondroitin 6-sulfotransferase activity
Sus scrofa, Gene Ontology annotations

Catalysis of the reaction: 3'-phosphoadenosine 5'-phosphosulfate + chondroitin = adenosine 3',5'-bisphosphate + chondroitin 6'-sulfate.

Identifier: GO:0008459
Synonyms: chondroitin 6-sulphotransferase activity
Parent terms: is a chondroitin sulfotransferase activity
Aspect: molecular function
Evidence codes: IBA biological aspect of ancestor; IEA electronic annotation

Genes annotated directly (2):
- CHST3 (carbohydrate sulfotransferase 3): enables, IEA; IBA
- CHST7 (carbohydrate sulfotransferase 7): enables, IBA; IEA
